GO term: axon extension involved in axon guidance
Species: Bos taurus
Database: Gene Ontology annotations
Description: The long distance growth of a single cell process, that is involved in the migration of an axon growth cone, where the migration is directed to a specific target site by a combination of attractive and repulsive cues.
Identifier: GO:0048846
Parent terms: is a axon extension; part of axon guidance
Aspect: biological process
Evidence codes: IEA electronic annotation; ISS sequence or structural similarity

Genes annotated directly (3):
- ALCAM (activated leukocyte cell adhesion molecule): involved in, ISS
- NRP2 (neuropilin 2): involved in, IEA
- SLIT1 (slit guidance ligand 1): involved in, IEA
